Organism: Saccharomyces cerevisiae S288C
Source: Saccharomyces Genome Database phenotype annotations (part 1 of 3)

Genes whose perturbation gives this phenotype (464):
- AAD15: null, homozygous diploid, systematic mutation set, exponential phase | heat shock (50°C), resistance scale of 1 (least) to 4 (most) resistant: 4 PMID:24142923; null, homozygous diploid, systematic mutation set, stationary phase | heat shock (50°C), resistance scale of 1 (least) to 4 (most) resistant: 3 PMID:24142923
- AAG1: null, classical genetics, heat shock (55°C) PMID:23167605
- ABF1: null, heterozygous diploid, systematic mutation set, exponential phase | heat shock (50°C), resistance scale of 1 (least) to 4 (most) resistant: 2 PMID:24142923
- ACB1: null, homozygous diploid, heat shock (50°C), increased survival after a 15 min heat shock PMID:36510662
- ACL1: null, homozygous diploid, systematic mutation set, stationary phase | heat shock (50°C), resistance scale of 1 (least) to 4 (most) resistant: 2 PMID:24142923
- ACL4: null, homozygous diploid, systematic mutation set, stationary phase | heat shock (50°C), resistance scale of 1 (least) to 4 (most) resistant: 1 PMID:24142923
- ADH1: null, homozygous diploid, systematic mutation set, stationary phase | heat shock (50°C), resistance scale of 1 (least) to 4 (most) resistant: 3 PMID:24142923
- AEP1: null, homozygous diploid, systematic mutation set, stationary phase | heat shock (50°C), resistance scale of 1 (least) to 4 (most) resistant: 2 PMID:24142923
- AFG2: null, homozygous diploid, systematic mutation set, stationary phase | heat shock (50°C), resistance scale of 1 (least) to 4 (most) resistant: 1 PMID:24142923
- AFG3: null, classical genetics, heat shock (55°C) PMID:23167605
- AIM7: null, homozygous diploid, systematic mutation set, stationary phase | heat shock (50°C), resistance scale of 1 (least) to 4 (most) resistant: 1 PMID:24142923
- AKL1: null, homozygous diploid, systematic mutation set, exponential phase | heat shock (50°C), resistance scale of 1 (least) to 4 (most) resistant: 1 PMID:24142923
- ALD2: null, homozygous diploid, systematic mutation set, exponential phase | heat shock (50°C), resistance scale of 1 (least) to 4 (most) resistant: 2 PMID:24142923; null, homozygous diploid, systematic mutation set, stationary phase | heat shock (50°C), resistance scale of 1 (least) to 4 (most) resistant: 3 PMID:24142923
- ALE2: null, homozygous diploid, systematic mutation set, stationary phase | heat shock (50°C), resistance scale of 1 (least) to 4 (most) resistant: 3 PMID:24142923
- AOS1: null, homozygous diploid, systematic mutation set, stationary phase | heat shock (50°C), resistance scale of 1 (least) to 4 (most) resistant: 2 PMID:24142923
- APM3: null, homozygous diploid, systematic mutation set, exponential phase | heat shock (50°C), resistance scale of 1 (least) to 4 (most) resistant: 1 PMID:24142923
- ARC1: null, homozygous diploid, large-scale survey, exponential phase | heat shock (50°C), resistance scale of 1 (least) to 4 (most) resistant: 3 PMID:24142923; null, homozygous diploid, systematic mutation set, stationary phase | heat shock (50°C), resistance scale of 1 (least) to 4 (most) resistant: 4 PMID:24142923
- ARG80: null, homozygous diploid, systematic mutation set, stationary phase | heat shock (50°C), resistance scale of 1 (least) to 4 (most) resistant: 2 PMID:24142923
- ARL3: null, homozygous diploid, systematic mutation set, stationary phase | heat shock (50°C), resistance scale of 1 (least) to 4 (most) resistant: 1 PMID:24142923
- ARO2: null, homozygous diploid, large-scale survey, exponential phase | heat shock (50°C), resistance scale of 1 (least) to 4 (most) resistant: 3 PMID:24142923
- ARO4: null, homozygous diploid, large-scale survey, exponential phase | heat shock (50°C), resistance scale of 1 (least) to 4 (most) resistant: 3 PMID:24142923
- ARP4: null, heterozygous diploid, systematic mutation set, exponential phase | heat shock (50°C), resistance scale of 1 (least) to 4 (most) resistant: 3 PMID:24142923
- ATG20: null, homozygous diploid, systematic mutation set, stationary phase | heat shock (50°C), resistance scale of 1 (least) to 4 (most) resistant: 1 PMID:24142923
- ATP16: null, homozygous diploid, systematic mutation set, stationary phase | heat shock (50°C), resistance scale of 1 (least) to 4 (most) resistant: 2 PMID:24142923
- ATP4 (F1F0 ATP synthase subunit 4): null, homozygous diploid, systematic mutation set, stationary phase | heat shock (50°C), resistance scale of 1 (least) to 4 (most) resistant: 3 PMID:24142923
- AVT5: null, homozygous diploid, systematic mutation set, exponential phase | heat shock (50°C), resistance scale of 1 (least) to 4 (most) resistant: 2 PMID:24142923
- BCH2: null, homozygous diploid, large-scale survey, exponential phase | heat shock (50°C), resistance scale of 1 (least) to 4 (most) resistant: 3 PMID:24142923; null, homozygous diploid, systematic mutation set, stationary phase | heat shock (50°C), resistance scale of 1 (least) to 4 (most) resistant: 3 PMID:24142923
- BCK1: activation, homozygous diploid, restrictive temperature (50°C) PMID:7628692
- BFA1: null, homozygous diploid, systematic mutation set, exponential phase | heat shock (50°C), resistance scale of 1 (least) to 4 (most) resistant: 2 PMID:24142923
- BIM1: null, homozygous diploid, systematic mutation set, stationary phase | heat shock (50°C), resistance scale of 1 (least) to 4 (most) resistant: 2 PMID:24142923
- BMH1: null, classical genetics, heat shock (55°C) PMID:19805817; null, homozygous diploid, systematic mutation set, stationary phase | heat shock (50°C), resistance scale of 1 (least) to 4 (most) resistant: 3 PMID:24142923
- BUD20: null, homozygous diploid, systematic mutation set, stationary phase | heat shock (50°C), resistance scale of 1 (least) to 4 (most) resistant: 2 PMID:24142923
- BUD31: null, homozygous diploid, systematic mutation set, stationary phase | heat shock (50°C), resistance scale of 1 (least) to 4 (most) resistant: 2 PMID:24142923
- BUD7: null, homozygous diploid, large-scale survey, exponential phase | heat shock (50°C), resistance scale of 1 (least) to 4 (most) resistant: 3 PMID:24142923
- CBF1: null, homozygous diploid, large-scale survey, exponential phase | heat shock (50°C), resistance scale of 1 (least) to 4 (most) resistant: 3 PMID:24142923; null, homozygous diploid, systematic mutation set, stationary phase | heat shock (50°C), resistance scale of 1 (least) to 4 (most) resistant: 3 PMID:24142923
- CBK1: null, classical genetics, heat shock (51°C) PMID:11580836; null, heterozygous diploid, systematic mutation set, exponential phase | heat shock (50°C), resistance scale of 1 (least) to 4 (most) resistant: 1 PMID:24142923
- CBP2: null, homozygous diploid, systematic mutation set, stationary phase | heat shock (50°C), resistance scale of 1 (least) to 4 (most) resistant: 3 PMID:24142923
- CCR4: null, homozygous diploid, systematic mutation set, stationary phase | heat shock (50°C), resistance scale of 1 (least) to 4 (most) resistant: 3 PMID:24142923
- CCS1: null, homozygous diploid, systematic mutation set, stationary phase | heat shock (50°C), resistance scale of 1 (least) to 4 (most) resistant: 3 PMID:24142923
- CCT8: null, homozygous diploid, systematic mutation set, exponential phase | heat shock (50°C), resistance scale of 1 (least) to 4 (most) resistant: 2 PMID:24142923; null, homozygous diploid, systematic mutation set, stationary phase | heat shock (50°C), resistance scale of 1 (least) to 4 (most) resistant: 1 PMID:24142923
- CDC11: null, heterozygous diploid, systematic mutation set, stationary phase | heat shock (50°C), resistance scale of 1 (least) to 4 (most) resistant: 4 PMID:24142923
- CDC16: conditional, classical genetics, heat shock (48°C) PMID:2277643
- CDC25: conditional, classical genetics, heat shock (50°C), survival increases from 2% in wt to 75% in the mutant after a 20 min heat shock PMID:11000115; conditional, classical genetics, heat shock (55°C) PMID:19805817; misexpression, classical genetics, heat shock (51°C) PMID:22575457; 2 more
- CDC36: null, classical genetics, heat shock, 50 °C, 10min PMID:3542970
- CDC39: null, heterozygous diploid, systematic mutation set, exponential phase | heat shock (50°C), resistance scale of 1 (least) to 4 (most) resistant: 3 PMID:24142923
- CDC7 (serine/threonine protein kinase CDC7): null, homozygous diploid, large-scale survey, exponential phase | heat shock (50°C), resistance scale of 1 (least) to 4 (most) resistant: 3 PMID:24142923; null, homozygous diploid, systematic mutation set, stationary phase | heat shock (50°C), resistance scale of 1 (least) to 4 (most) resistant: 3 PMID:24142923
- CDC8: null, homozygous diploid, systematic mutation set, exponential phase | heat shock (50°C), resistance scale of 1 (least) to 4 (most) resistant: 2 PMID:24142923; null, homozygous diploid, systematic mutation set, stationary phase | heat shock (50°C), resistance scale of 1 (least) to 4 (most) resistant: 2 PMID:24142923
- CGI121: null, homozygous diploid, systematic mutation set, stationary phase | heat shock (50°C), resistance scale of 1 (least) to 4 (most) resistant: 3 PMID:24142923
- CHL1: null, homozygous diploid, systematic mutation set, stationary phase | heat shock (50°C), resistance scale of 1 (least) to 4 (most) resistant: 2 PMID:24142923
- CHO2: null, homozygous diploid, systematic mutation set, stationary phase | heat shock (50°C), resistance scale of 1 (least) to 4 (most) resistant: 3 PMID:24142923
- CIA1: null, homozygous diploid, systematic mutation set, stationary phase | heat shock (50°C), resistance scale of 1 (least) to 4 (most) resistant: 1 PMID:24142923
- CLG1: null, homozygous diploid, systematic mutation set, exponential phase | heat shock (50°C), resistance scale of 1 (least) to 4 (most) resistant: 2 PMID:24142923; null, homozygous diploid, systematic mutation set, stationary phase | heat shock (50°C), resistance scale of 1 (least) to 4 (most) resistant: 1 PMID:24142923
- CLP1: null, heterozygous diploid, systematic mutation set, exponential phase | heat shock (50°C), resistance scale of 1 (least) to 4 (most) resistant: 2 PMID:24142923
- CNM67: null, homozygous diploid, systematic mutation set, stationary phase | heat shock (50°C), resistance scale of 1 (least) to 4 (most) resistant: 1 PMID:24142923
- COG1: null, homozygous diploid, systematic mutation set, stationary phase | heat shock (50°C), resistance scale of 1 (least) to 4 (most) resistant: 3 PMID:24142923
- COQ8: null, homozygous diploid, systematic mutation set, stationary phase | heat shock (50°C), resistance scale of 1 (least) to 4 (most) resistant: 2 PMID:24142923
- COX16: null, homozygous diploid, systematic mutation set, stationary phase | heat shock (50°C), resistance scale of 1 (least) to 4 (most) resistant: 1 PMID:24142923
- CPP3: null, homozygous diploid, systematic mutation set, stationary phase | heat shock (50°C), resistance scale of 1 (least) to 4 (most) resistant: 2 PMID:24142923
- CPR7: null, homozygous diploid, systematic mutation set, stationary phase | heat shock (50°C), resistance scale of 1 (least) to 4 (most) resistant: 2 PMID:24142923
- CSM1: null, homozygous diploid, systematic mutation set, stationary phase | heat shock (50°C), resistance scale of 1 (least) to 4 (most) resistant: 1 PMID:24142923
- CSN9: null, homozygous diploid, systematic mutation set, stationary phase | heat shock (50°C), resistance scale of 1 (least) to 4 (most) resistant: 2 PMID:24142923
- CTF18 (Ctf18p): null, homozygous diploid, systematic mutation set, stationary phase | heat shock (50°C), resistance scale of 1 (least) to 4 (most) resistant: 3 PMID:24142923
- CTF8: null, homozygous diploid, systematic mutation set, stationary phase | heat shock (50°C), resistance scale of 1 (least) to 4 (most) resistant: 2 PMID:24142923
- CUB1: null, homozygous diploid, systematic mutation set, stationary phase | heat shock (50°C), resistance scale of 1 (least) to 4 (most) resistant: 1 PMID:24142923
- CWC24: null, heterozygous diploid, systematic mutation set, stationary phase | heat shock (50°C), resistance scale of 1 (least) to 4 (most) resistant: 4 PMID:24142923
- CWP1: null, homozygous diploid, systematic mutation set, stationary phase | heat shock (50°C), resistance scale of 1 (least) to 4 (most) resistant: 2 PMID:24142923
- CYK3 (Cyk3p): null, homozygous diploid, systematic mutation set, stationary phase | heat shock (50°C), resistance scale of 1 (least) to 4 (most) resistant: 3 PMID:24142923
- CYR1: unspecified, classical genetics, heat shock (55°C) PMID:11292860; null, homozygous diploid, systematic mutation set, exponential phase | heat shock (50°C), resistance scale of 1 (least) to 4 (most) resistant: 2 PMID:24142923
- DBP3: null, classical genetics, heat shock (55°C) PMID:23167605
- DBP9: null, homozygous diploid, systematic mutation set, stationary phase | heat shock (50°C), resistance scale of 1 (least) to 4 (most) resistant: 1 PMID:24142923
- DCK1: null, homozygous diploid, systematic mutation set, exponential phase | heat shock (50°C), resistance scale of 1 (least) to 4 (most) resistant: 2 PMID:24142923; null, homozygous diploid, systematic mutation set, stationary phase | heat shock (50°C), resistance scale of 1 (least) to 4 (most) resistant: 1 PMID:24142923
- DEG1: null, homozygous diploid, systematic mutation set, exponential phase | heat shock (50°C), resistance scale of 1 (least) to 4 (most) resistant: 1 PMID:24142923
- DFP4: null, homozygous diploid, systematic mutation set, stationary phase | heat shock (50°C), resistance scale of 1 (least) to 4 (most) resistant: 2 PMID:24142923
- DIS3: null, heterozygous diploid, systematic mutation set, exponential phase | heat shock (50°C), resistance scale of 1 (least) to 4 (most) resistant: 1 PMID:24142923
- DML1: null, homozygous diploid, systematic mutation set, stationary phase | heat shock (50°C), resistance scale of 1 (least) to 4 (most) resistant: 3 PMID:24142923
- DPB4: null, homozygous diploid, systematic mutation set, stationary phase | heat shock (50°C), resistance scale of 1 (least) to 4 (most) resistant: 2 PMID:24142923
- DPH1 (2-(3-amino-3-carboxypropyl)histidine synthase): null, homozygous diploid, systematic mutation set, exponential phase | heat shock (50°C), resistance scale of 1 (least) to 4 (most) resistant: 2 PMID:24142923
- DPL1: null, homozygous diploid, systematic mutation set, stationary phase | heat shock (50°C), resistance scale of 1 (least) to 4 (most) resistant: 3 PMID:24142923
- DRE2 (electron carrier DRE2): null, homozygous diploid, systematic mutation set, stationary phase | heat shock (50°C), resistance scale of 1 (least) to 4 (most) resistant: 3 PMID:24142923
- DUF1: null, homozygous diploid, systematic mutation set, stationary phase | heat shock (50°C), resistance scale of 1 (least) to 4 (most) resistant: 1 PMID:24142923
- EAF6: null, homozygous diploid, systematic mutation set, exponential phase | heat shock (50°C), resistance scale of 1 (least) to 4 (most) resistant: 2 PMID:24142923
- EBP2: null, heterozygous diploid, systematic mutation set, exponential phase | heat shock (50°C), resistance scale of 1 (least) to 4 (most) resistant: 2 PMID:24142923
- ECM1: null, homozygous diploid, systematic mutation set, stationary phase | heat shock (50°C), resistance scale of 1 (least) to 4 (most) resistant: 1 PMID:24142923
- ECM30: null, homozygous diploid, systematic mutation set, exponential phase | heat shock (50°C), resistance scale of 1 (least) to 4 (most) resistant: 2 PMID:24142923
- ELM1: null, homozygous diploid, systematic mutation set, stationary phase | heat shock (50°C), resistance scale of 1 (least) to 4 (most) resistant: 2 PMID:24142923
- ELP3: null, homozygous diploid, systematic mutation set, stationary phase | heat shock (50°C), resistance scale of 1 (least) to 4 (most) resistant: 3 PMID:24142923
- ELP4: null, classical genetics, heat shock (55°C) PMID:23167605
- ENP2: null, homozygous diploid, systematic mutation set, stationary phase | heat shock (50°C), resistance scale of 1 (least) to 4 (most) resistant: 3 PMID:24142923
- ERF2: null, homozygous diploid, systematic mutation set, stationary phase | heat shock (50°C), resistance scale of 1 (least) to 4 (most) resistant: 1 PMID:24142923
- ERG1: null, homozygous diploid, large-scale survey, exponential phase | heat shock (50°C), resistance scale of 1 (least) to 4 (most) resistant: 3 PMID:24142923; null, homozygous diploid, systematic mutation set, stationary phase | heat shock (50°C), resistance scale of 1 (least) to 4 (most) resistant: 3 PMID:24142923
- ERG3: null, homozygous diploid, systematic mutation set, stationary phase | heat shock (50°C), resistance scale of 1 (least) to 4 (most) resistant: 3 PMID:24142923
- ERV41: null, homozygous diploid, systematic mutation set, stationary phase | heat shock (50°C), resistance scale of 1 (least) to 4 (most) resistant: 3 PMID:24142923
- ESS1: null, homozygous diploid, systematic mutation set, stationary phase | heat shock (50°C), resistance scale of 1 (least) to 4 (most) resistant: 3 PMID:24142923
- FAR3: null, homozygous diploid, large-scale survey, exponential phase | heat shock (50°C), resistance scale of 1 (least) to 4 (most) resistant: 3 PMID:24142923
- FES1: null, homozygous diploid, systematic mutation set, stationary phase | heat shock (50°C), resistance scale of 1 (least) to 4 (most) resistant: 2 PMID:24142923
- FEX2: null, homozygous diploid, systematic mutation set, exponential phase | heat shock (50°C), resistance scale of 1 (least) to 4 (most) resistant: 2 PMID:24142923
- FIN1: null, homozygous diploid, systematic mutation set, stationary phase | heat shock (50°C), resistance scale of 1 (least) to 4 (most) resistant: 1 PMID:24142923
- FTH1: null, homozygous diploid, systematic mutation set, stationary phase | heat shock (50°C), resistance scale of 1 (least) to 4 (most) resistant: 2 PMID:24142923
- FUM1: null, homozygous diploid, systematic mutation set, stationary phase | heat shock (50°C), resistance scale of 1 (least) to 4 (most) resistant: 2 PMID:24142923
- FUR1: null, homozygous diploid, systematic mutation set, stationary phase | heat shock (50°C), resistance scale of 1 (least) to 4 (most) resistant: 3 PMID:24142923
- FYV1: null, homozygous diploid, systematic mutation set, exponential phase | heat shock (50°C), resistance scale of 1 (least) to 4 (most) resistant: 1 PMID:24142923
- FYV5: null, homozygous diploid, systematic mutation set, stationary phase | heat shock (50°C), resistance scale of 1 (least) to 4 (most) resistant: 2 PMID:24142923
- FYV7: null, homozygous diploid, systematic mutation set, stationary phase | heat shock (50°C), resistance scale of 1 (least) to 4 (most) resistant: 1 PMID:24142923
- GBP2: null, homozygous diploid, systematic mutation set, stationary phase | heat shock (50°C), resistance scale of 1 (least) to 4 (most) resistant: 3 PMID:24142923
- GCD1: conditional, classical genetics, heat shock (48°C) PMID:2277643
- GCD11: null, heterozygous diploid, systematic mutation set, exponential phase | heat shock (50°C), resistance scale of 1 (least) to 4 (most) resistant: 1 PMID:24142923
- GET2 (GET complex subunit GET2): null, classical genetics, heat shock (50°C), basal heat shock tolerance is increased while induced thermotolerance is unchanged PMID:23045389
- GLC7: null, heterozygous diploid, systematic mutation set, stationary phase | heat shock (50°C), resistance scale of 1 (least) to 4 (most) resistant: 2 PMID:24142923
- GLN3: null, classical genetics, heat shock (55°C) PMID:16418483
- GLN4: null, heterozygous diploid, systematic mutation set, exponential phase | heat shock (50°C), resistance scale of 1 (least) to 4 (most) resistant: 1 PMID:24142923
- GLY1: null, homozygous diploid, systematic mutation set, stationary phase | heat shock (50°C), resistance scale of 1 (least) to 4 (most) resistant: 3 PMID:24142923
- GPA2: null, classical genetics, heat shock (55°C) PMID:23167605; null, homozygous diploid, systematic mutation set, stationary phase | heat shock (50°C), resistance scale of 1 (least) to 4 (most) resistant: 3 PMID:24142923
- GPI15: null, homozygous diploid, systematic mutation set, stationary phase | heat shock (50°C), resistance scale of 1 (least) to 4 (most) resistant: 2 PMID:24142923
- GPR1: null, homozygous diploid, systematic mutation set, stationary phase | heat shock (50°C), resistance scale of 1 (least) to 4 (most) resistant: 2 PMID:24142923
- GTR1 (Rag GTPase GTR1): null, homozygous diploid, systematic mutation set, exponential phase | heat shock (50°C), resistance scale of 1 (least) to 4 (most) resistant: 1 PMID:24142923; null, homozygous diploid, systematic mutation set, stationary phase | heat shock (50°C), resistance scale of 1 (least) to 4 (most) resistant: 3 PMID:24142923
- GTR2 (Gtr2p): null, homozygous diploid, large-scale survey, exponential phase | heat shock (50°C), resistance scale of 1 (least) to 4 (most) resistant: 3 PMID:24142923; null, homozygous diploid, systematic mutation set, stationary phase | heat shock (50°C), resistance scale of 1 (least) to 4 (most) resistant: 3 PMID:24142923
- HCM1: overexpression, classical genetics, heat shock (48°C) PMID:20847055; overexpression, classical genetics, heat shock (46°C), increased viability 48 hr after a 15-min heat shock PMID:24835838
- HCR1: null, homozygous diploid, systematic mutation set, stationary phase | heat shock (50°C), resistance scale of 1 (least) to 4 (most) resistant: 3 PMID:24142923
- HDA2: null, homozygous diploid, systematic mutation set, stationary phase | heat shock (50°C), resistance scale of 1 (least) to 4 (most) resistant: 1 PMID:24142923
- HDA3: null, homozygous diploid, systematic mutation set, stationary phase | heat shock (50°C), resistance scale of 1 (least) to 4 (most) resistant: 2 PMID:24142923
- HEM25: null, homozygous diploid, systematic mutation set, stationary phase | heat shock (50°C), resistance scale of 1 (least) to 4 (most) resistant: 1 PMID:24142923
- HFM1: null, homozygous diploid, systematic mutation set, stationary phase | heat shock (50°C), resistance scale of 1 (least) to 4 (most) resistant: 3 PMID:24142923
- HHT2: null, homozygous diploid, systematic mutation set, stationary phase | heat shock (50°C), resistance scale of 1 (least) to 4 (most) resistant: 2 PMID:24142923
- HIF1: null, homozygous diploid, systematic mutation set, stationary phase | heat shock (50°C), resistance scale of 1 (least) to 4 (most) resistant: 3 PMID:24142923
- HOP1: null, homozygous diploid, systematic mutation set, stationary phase | heat shock (50°C), resistance scale of 1 (least) to 4 (most) resistant: 1 PMID:24142923
- HST2: null, homozygous diploid, systematic mutation set, exponential phase | heat shock (50°C), resistance scale of 1 (least) to 4 (most) resistant: 1 PMID:24142923
- HTA1: null, homozygous diploid, systematic mutation set, stationary phase | heat shock (50°C), resistance scale of 1 (least) to 4 (most) resistant: 1 PMID:24142923
- HXK2: null, homozygous diploid, systematic mutation set, stationary phase | heat shock (50°C), resistance scale of 1 (least) to 4 (most) resistant: 2 PMID:24142923
- IDH1: null, homozygous diploid, systematic mutation set, stationary phase | heat shock (50°C), resistance scale of 1 (least) to 4 (most) resistant: 3 PMID:24142923
- IDH2: null, classical genetics, heat shock (55°C) PMID:23167605
- ILV3: null, homozygous diploid, systematic mutation set, stationary phase | heat shock (50°C), resistance scale of 1 (least) to 4 (most) resistant: 1 PMID:24142923
- IOC2 (Ioc2p): null, homozygous diploid, systematic mutation set, stationary phase | heat shock (50°C), resistance scale of 1 (least) to 4 (most) resistant: 2 PMID:24142923
- IRC18: null, homozygous diploid, systematic mutation set, stationary phase | heat shock (50°C), resistance scale of 1 (least) to 4 (most) resistant: 1 PMID:24142923
- ISW1: null, homozygous diploid, systematic mutation set, stationary phase | heat shock (50°C), resistance scale of 1 (least) to 4 (most) resistant: 1 PMID:24142923
- IZH3: null, homozygous diploid, systematic mutation set, stationary phase | heat shock (50°C), resistance scale of 1 (least) to 4 (most) resistant: 3 PMID:24142923
- KAP122: null, homozygous diploid, systematic mutation set, stationary phase | heat shock (50°C), resistance scale of 1 (least) to 4 (most) resistant: 2 PMID:24142923
- KAP95: null, heterozygous diploid, systematic mutation set, stationary phase | heat shock (50°C), resistance scale of 1 (least) to 4 (most) resistant: 3 PMID:24142923; null, homozygous diploid, systematic mutation set, exponential phase | heat shock (50°C), resistance scale of 1 (least) to 4 (most) resistant: 1 PMID:24142923
- KEI1: null, heterozygous diploid, systematic mutation set, exponential phase | heat shock (50°C), resistance scale of 1 (least) to 4 (most) resistant: 1 PMID:24142923
- KEL1: null, homozygous diploid, systematic mutation set, exponential phase | heat shock (50°C), resistance scale of 1 (least) to 4 (most) resistant: 2 PMID:24142923
- KGD2: null, homozygous diploid, systematic mutation set, exponential phase | heat shock (50°C), resistance scale of 1 (least) to 4 (most) resistant: 2 PMID:24142923
- KIN3: null, homozygous diploid, systematic mutation set, stationary phase | heat shock (50°C), resistance scale of 1 (least) to 4 (most) resistant: 1 PMID:24142923
- LAP2: null, homozygous diploid, systematic mutation set, stationary phase | heat shock (50°C), resistance scale of 1 (least) to 4 (most) resistant: 1 PMID:24142923
- LCB1: repressible, classical genetics, heat shock (55°C) PMID:22319457
- LCB2: repressible, classical genetics, heat shock (55°C) PMID:22319457
- LCD1: null, heterozygous diploid, systematic mutation set, stationary phase | heat shock (50°C), resistance scale of 1 (least) to 4 (most) resistant: 4 PMID:24142923
- LMO1: null, homozygous diploid, systematic mutation set, stationary phase | heat shock (50°C), resistance scale of 1 (least) to 4 (most) resistant: 2 PMID:24142923
- LPX1: null, homozygous diploid, systematic mutation set, stationary phase | heat shock (50°C), resistance scale of 1 (least) to 4 (most) resistant: 3 PMID:24142923
- LRE1 (Lre1p): overexpression, classical genetics, stationary phase | heat shock (51°C) PMID:11580836
- LRG1 (GTPase-activating protein LRG1): null, homozygous diploid, systematic mutation set, exponential phase | heat shock (50°C), resistance scale of 1 (least) to 4 (most) resistant: 1 PMID:24142923
- LRP1: null, homozygous diploid, systematic mutation set, stationary phase | heat shock (50°C), resistance scale of 1 (least) to 4 (most) resistant: 1 PMID:24142923
- LSM2: null, homozygous diploid, systematic mutation set, stationary phase | heat shock (50°C), resistance scale of 1 (least) to 4 (most) resistant: 3 PMID:24142923
- LSP1: null, classical genetics, exponential phase | heat shock (45°C), 2-fold more resistant than wt PMID:15016821; null, classical genetics, stationary phase | heat shock (45°C), 4-fold more resistant than wt PMID:15016821; overexpression, classical genetics, exponential phase | heat shock (45°C), slight increased in resistance relative to wt PMID:15016821
- LST7: null, homozygous diploid, systematic mutation set, stationary phase | heat shock (50°C), resistance scale of 1 (least) to 4 (most) resistant: 3 PMID:24142923
- LYS14: reduction of function, classical genetics, heat shock (48°C) PMID:2277643
- LYS9: null, homozygous diploid, systematic mutation set, stationary phase | heat shock (50°C), resistance scale of 1 (least) to 4 (most) resistant: 1 PMID:24142923
- MCH4: null, homozygous diploid, systematic mutation set, stationary phase | heat shock (50°C), resistance scale of 1 (least) to 4 (most) resistant: 1 PMID:24142923
- MCM1: null, heterozygous diploid, systematic mutation set, stationary phase | heat shock (50°C), resistance scale of 1 (least) to 4 (most) resistant: 3 PMID:24142923
- MCM2: null, heterozygous diploid, systematic mutation set, exponential phase | heat shock (50°C), resistance scale of 1 (least) to 4 (most) resistant: 2 PMID:24142923
- MCM7: null, heterozygous diploid, systematic mutation set, exponential phase | heat shock (50°C), resistance scale of 1 (least) to 4 (most) resistant: 1 PMID:24142923
- MDM1 (Mdm1p): null, classical genetics, heat shock (55°C), increased tolerance and survival due to acute stress from heat shock relative to wt cells PMID:42202073
- MDM35: null, homozygous diploid, systematic mutation set, stationary phase | heat shock (50°C), resistance scale of 1 (least) to 4 (most) resistant: 3 PMID:24142923

Phenotype: innate thermotolerance: increased
The natural or innate ability of a cell to survive a period of exposure to an acute heat shock without pretreatment.
